TE-5
Homo sapiens, Harmonizome dataset GDSC Cell Line Gene Expression Profiles

A immortal human esophagus-derived cell line cell that has the characteristics: Human cell line derived from poorly differntiated esophageal squamous cell carcinoma. Not transplantable to nude mouse. TKG0256 (Deposited from Tohoku Univ.). (Cell Line Ontology, CLO_0051375)

Set type: cell line
Association: gene-cell line associations by differential expression of gene across cell lines
Measurement: gene expression by microarray

High expression (170):
ODF1, TP53TG1, KLHDC2, WHR1, COPB2, STX5, GOLGA1, TMX2, EXD2, NEK9, PSMD7, ZFPL1, OSBP, ABCC5, NEK11, AKTIP, CTNND1, INPP1, RNF13, MGAT2, H2AJ, MRPL49, SEC23IP, RBM4B, CROT,
CEP63, DYRK4, DDB1, SLC33A1, GPR107, KRIT1, COQ9, SRP54, DMTF1, TOGARAM1, AKAP9, SLC39A7, FAF2, BNIP1, CEP70, FBXO34, GATAD1, ZBTB3, STYXL1, RC3H2, ZRSR2, BLCAP, ACBD3, DPAGT1, DVL3,
SDHAF3, MPPED2, YIF1A, SGCE, MRPS22, CREB3, PHTF2, TCEAL9, HCG4, ARFGEF1, EYA2, WDR5B, STK38, PHKB, DHX32, CNOT1, ZNF204P, FBXW11, GBF1, MON1B, NUP133, ZDHHC7, ALPL, NPRL2, SYNE2,
GOLGA5, NKX2-5, MCCC1, MMP13, SRI, SIAH2, DHX38, GABRR1, GANAB, RBM23, PPP2R5B, GOLGA3, DUSP11, FMO6P, SEC16A, RNF7, ARMC8, RASSF3, MYOT, MMP12, CAPN1, PEX6, TRIP11, WDR45B, STT3A,
CLDN1, PPM1A, MTERF1, SEM1, TRMT112, BET1, GMPR2, CELP, DUOX2, PPP2R5A, MGC4859, RBBP7, SEC23A, B4GALT7, ACOT9, PLCE1, FOS, OSBPL2, AARS1, SLC15A2, KAT5, CASP7, TRAFD1, SPAG16, STAG1,
TMEM40, HCAR3, ABCD4, PPP1R3D, RAB40C, CCIN, ALG3, KRT10, ARF1, GOLGB1, UGT1A6, CEL, MEAK7, GAPVD1, MLYCD, VTI1B, MEN1, CP, SLC29A3, LMAN2L, CNTN1, FOXL2, COPG1, LHX3, SLC1A3,
EML3, AP1G1, RPL36AL, TTLL5, SCGB1A1, HS1BP3, TNNI2, SUSD6, FOSB, ARF4, DAP, TM9SF1, TLR5, TKFC, DOLPP1, PLD1, FADS1, PARL, TTC13, PSEN1

Low expression (159):
RBM28, ATP11A, SMYD3, GPX4, ING3, ZBED4, RPP30, CSNK1E, WASL, ATG12, EXOSC5, POLR2I, DDT, RABIF, CRELD2, CHCHD3, MAD1L1, SRP19, FBL, XYLB, NUP205, MXI1, IFT54, YTHDC2, MACF1,
NUP58, CNOT4, RPL10L, RIF1, TWF2, DAP3, ZNF696, IRF7, MIF, SNRPF, CAPZA2, AP3S1, E2F6, EXOG, ITPA, NOL10, MKLN1, HAMP, ATP6V1F, DHX15, EIF5A, MAP3K1, INTS1, PUS3, GDPD5,
NUFIP1, NCOA2, TNPO3, KRT24, PDGFRA, WARS2, POLR3K, NOP56, QTRT2, PRAF2, NONO, THAP3, TBP, NDUFB11, TIPIN, MAGEA11, SBF1, GRWD1, POMT1, IDH3B, ARHGDIA, WDR45, OTUD3, PYY, TBCA,
CACNA2D2, ZFP69B, RAD17, NDUFB8, BMX, NLGN1, HEMK2, FLCN, BYSL, NTRK3, PKNOX1, NLGN4Y, TM2D1, LRRC40, GPR75, ANK2, ZNF451, CTPS1, DLL3, PUM3, LYL1, PAFAH1B3, SLITRK3, ENO2, MAPK8,
EPHA3, PIM2, DHX9, RPL23AP7, MTCH2, ZRSR2P1, PTGDR2, GAB2, IL5RA, SCO2, GART, HCN2, TANC2, CYP4F8, SLC25A10, MMP2, G6PC3, ACP1, IQCH, ZKSCAN7, DNAJB5, ZMYM5, ART1, MAT2A, NDUFB6,
AZI2, GTF2H4, CHD1, ABHD14A, TMEM147, C1QBP, ERF, GSTT1, PRPF31, YWHAQ, DBNDD1, PFDN2, NME1, ACAA2, NGLY1, HHCM, TECTA, VPS13A, RAPGEF6, ZNF571, ZNF222, SLC10A1, GRM2, CD79B, CAPN5,
SERHL, EIPR1, LIN7B, RPAP1, PMP2, SH3YL1, PSMB4, KIF3A, SLC2A3
